Organism: Homo sapiens
Source: miEAA, miRPathDB GO Biological process mature

microRNAs (3):
- hsa-miR-133b
- hsa-miR-155-5p
- hsa-miR-451a

microRNA set: positive regulation of epidermal growth factor receptor signaling pathway
